Compound: AMOXICILLIN ANHYDROUS
Species: Homo sapiens
Database: DGIdb

Targets (19):
- CYP1A2 (cytochrome P450 family 1 subfamily A member 2): DTC
- CYP2C19 (cytochrome P450 family 2 subfamily C member 19): DTC, PharmGKB
- CYP2C9 (cytochrome P450 family 2 subfamily C member 9): DTC
- CYP2D6 (cytochrome P450 family 2 subfamily D member 6 (gene/pseudogene)): DTC
- CYP3A4 (cytochrome P450 family 3 subfamily A member 4): DTC, NCI
- GSTT1 (glutathione S-transferase theta 1): PharmGKB
- HLA-A (major histocompatibility complex, class I, A): PharmGKB
- HLA-B (major histocompatibility complex, class I, B): PharmGKB
- HLA-C (major histocompatibility complex, class I, C): PharmGKB
- HLA-DPB1 (major histocompatibility complex, class II, DP beta 1): PharmGKB
- HLA-DQB1 (major histocompatibility complex, class II, DQ beta 1): PharmGKB
- HLA-DRA (major histocompatibility complex, class II, DR alpha): PharmGKB
- HLA-DRB1 (major histocompatibility complex, class II, DR beta 1): PharmGKB
- HLA-DRB5 (major histocompatibility complex, class II, DR beta 5): PharmGKB
- IL10 (interleukin 10): NCI
- NR1I2 (nuclear receptor subfamily 1 group I member 2): PharmGKB
- POLH (DNA polymerase eta): DTC
- POLK (DNA polymerase kappa): DTC
- PTPN22 (protein tyrosine phosphatase non-receptor type 22): PharmGKB
